LCK (LCK proto-oncogene, Src family tyrosine kinase)
Homo sapiens, KEA3, PhosD.All library

Content: substrates predicted by PhosD

Predicted substrates (1106):
UBXN7, SIX3, SH3GLB1, SIRPA, RPS6KA3, ARID4B, SH2D1A, STAP2, MYB, PRKD1, ARIH1, FCGR2A, CD4, HOXA9, DOCK3, BRPF3, DUSP3, CD3G, FLT3, DOK2, WBP4, RFX4, MEIS1, GRB7, NEK3,
NCK1, HNRNPAB, RLIM, CSNK2A2, CDK9, PRKACA, PHF10, RAD23B, YTHDC2, IRF7, ESR2, RBM42, GAB3, RBM39, THRA, ASB3, RAF1, CUL5, DVL2, AXL, FGFR3, RELA, GPS1, BLK, EZR,
HNRNPK, PHF20L1, MYOF, NOTCH3, HRNR, EFS, LTK, CAPN2, PNKP, TEK, POLR2G, LCOR, DNMT1, BTK, NKD2, PSMD11, PJA1, NCK2, RBM14, TIAM1, MAP2K1, PTK2, RCOR1, STK11, PRKCQ,
VCAM1, EPS8L3, RPL23A, ICAM3, HDAC2, IRAK3, DLC1, PRKAA2, RANBP10, CNKSR1, LCP2, IL1RAP, H1-2, PTPN12, PIAS4, STAM, HNRNPH2, MLX, CASP8, IL33R, BCL3, MNAT1, ING1, MAP3K1, PAK1,
GRK5, NFAT5, CD300LF, NF2, PLEKHJ1, SRMS, TARDBP, MTA3, PRKCI, TOLLIP, DAG1, ESRRA, SNRNP70, VAV1, CSK, CDK7, TRIP12, SOCS2, TRPV4, AKT1, IKBKB, DAB2IP, ARID2, USP20, MAPK1,
DNM1, RNF11, OTUD7A, SRSF7, LIG3, MAGI2, EIF2AK4, RBCK1, DLG2, TREML1, MAPK3, SIGLEC11, TNK2, SF3B6, AR, KHDRBS2, CD7, MEX3B, SARM1, HDAC5, PIK3C2B, STAT2, SRSF3, KDM4B, CTTNBP2,
CTTN, LYL1, APPL1, CSNK1G2, MAPKAPK2, PTPN22, DCC, CPNE3, INPP5D, CMIP, TAGLN, IRAK1, CAPN1, NFKBIA, LIMCH1, TRRAP, MST1R, NLRP12, ITCH, FOXO1, LCK, RALYL, PTEN, NCF4, DLG1,
IRF9, PAXIP1, EEF2K, NCOA2, NBN, EPHB3, VPS13D, ARNT2, GATA3, ICAM1, PECAM1, ACVR1B, SLA, CHEK1, PTK2B, RBM10, FCGR3A, HDAC8, ERBB3, RXRB, HOXA1, CHEK2, UBR5, HNRNPD, HES1,
RPL8, CARD9, NR1H2, CBLB, MAP3K7, ZBTB17, ACP1, SFMBT1, MAPK15, CUL1, ASB2, HNRNPUL1, EPHB2, CBX1, CDK2, DUSP15, FUS, HPCAL1, SPTBN1, H1-1, ITGB4, ACTN4, HIF3A, RIPK3, COQ8A,
GHR, PTPN4, POU5F1, CD3E, JAK1, SMAD7, KIF13A, DDR1, NKX2-5, MYLK, ECT2, MAGI3, DPF2, ILK, HNRNPR, SHB, SNTA1, BIRC2, HDAC6, SRPK3, FHL2, QKI, ESYT1, SOCS1, EIF2S1,
MAP2K6, RPA2, RPS6KC1, FGFR2, NR4A3, TRIM25, NR2C1, MYCN, CAPN6, RUNX2, KDR, HNRNPCL1, INSR, MDM4, MPIG6B, TTN, TJP1, RANBP9, SHANK3, BTLA, SIGLEC10, FLT1, DLG3, MYOD1, PTP4A3,
SMURF1, FN1, PRKCE, FLG, PAK6, LMX1B, ELOC, NR1H4, KDM5B, PXN, UBE3A, DTX1, EIF5A2, ITK, ARHGAP8, EPOR, CBX4, TRIM24, TIAL1, MAP4K1, IRS2, RANBP1, MAPK7, FGFR4, UBAP2L,
ASH2L, RIOK2, MET, SPI1, AURKA, IRF4, MAST2, ANKRD40, FAS, PIK3CG, STK24, DAB2, NOTCH4, DNMT3B, IL27RA, AFAP1L2, RPS6KA5, DLX1, TFAP4, SAV1, EPHA2, POU2F1, EIF1AX, CAMK2D, GSK3A,
MAX, PRPF40A, SREK1, HDLBP, RFC1, CELF1, MYL12A, CBX3, PAK2, ORC1, FOXO4, MYRIP, SNRPA, TGFB1I1, ZAP70, RGS3, CUL4B, DLX2, SMURF2, PML, NR2C2, SRPK1, L1CAM, SOS2, MYL6,
ADAR, VAV3, CD33, FOXH1, CSF1R, PRKCZ, NACC2, FCGR1A, PTPRF, EPS8, UBASH3B, BCAR1, MAP4K4, FLNB, SREBF2, EPS8L1, CSNK1A1L, HNRNPC, CDKN2A, ITSN1, RAI14, SPOP, AMHR2, SH3RF2, MTA1,
KHDRBS1, EPB42, RUNX1, DCUN1D1, S100A11, ARHGAP32, PIK3CB, DOCK2, EVL, RBMX, SPTB, HCK, CAMK2B, RACGAP1, AFAP1, TERF1, EPHA4, DIDO1, FCHSD2, BCR, PTPRG, SNIP1, TDP2, ROS1, CIRBP,
MAP3K11, VHL, ULK1, FGR, G3BP2, SMTN, STAM2, HDAC1, FRS2, DAPP1, RBM25, LRIG1, IFNGR1, RNF2, CD86, MAP2K4, IKBKE, PPP1R10, ERBB4, PUF60, LIMD1, PSG9, PTPN14, IRF8, IL2RG,
NSD2, HSF1, CEP170, CHUK, PLEC, RBFOX2, ABL1, MAGI1, SH3KBP1, MACF1, SSB, CBLC, SMARCA5, DAZAP1, SYK, GAPVD1, FXR2, CSDC2, PPARG, HNRNPF, RHOT1, UBE2K, WWOX, FMR1, STAT5B,
KIR2DL3, STAT5A, DDX1, IQSEC1, TGM2, SMAD1, ALK, PDGFRA, PILRA, DOK4, NR2F2, TP53BP1, PPARGC1A, STK16, TBK1, ARHGAP17, NKX3-2, FGD1, KCND3, WNK1, PTPN6, POGZ, HLA-B, COPS3, MAP3K2,
IL6ST, UBE4B, U2SURP, BSG, CSNK1D, WWP2, TSSK3, CDK11B, SYNCRIP, CD79B, IRF2, FCGR2B, PKN1, RBMY1F, COPS2, CAMKK2, POU2F2, RAD23A, PTPRA, HIC1, DUSP23, PARP12, DDR2, RBM7, MKNK2,
NR4A2, RASA1, FYN, MYO16, ARHGAP26, CDKL2, NSD1, SH3BP2, IRAK4, CARD11, RBM26, ELAVL1, PRAM1, HNF4A, SH2D2A, ZDHHC17, TFE3, CD3D, CAPNS1, PIK3C3, ABL2, TNIK, SCYL2, CDK5, DLG4,
NFKB2, SRSF5, PRPF19, NUAK2, ITSN2, HNRNPU, NR3C1, SREBF1, ETS1, IFNAR2, PRKCB, TGFBR2, EIF3B, SHANK2, TEC, GSK3B, ZYX, PTPRB, HNRNPLL, NUMB, POU1F1, SH2B3, EPS8L2, NKRF, PRKAA1,
TRIM28, STAT3, ARAF, SASH3, CHERP, ANKRD28, RPA1, MPP3, CHD9, HAVCR2, KMT2D, NEBL, LATS1, MAST1, INPP4A, SMAD3, RASGRP3, SCAF4, SRBD1, PIK3R1, HERC3, INPPL1, SYNJ2, EPAS1, ASAP2,
MCPH1, ZEB2, STAT6, PTPRK, FHL3, IRF3, SRGAP3, TXK, TAF15, KHDRBS3, FUBP3, USP13, STK35, SH3PXD2A, NCOR2, NLK, CHD3, ACTN2, DBNL, TRIM32, CUL3, MATR3, BRCA1, GAB1, SNTB1,
LMO4, SGK1, ATM, DOK1, GRB10, PIAS3, NFAM1, G3BP1, PDGFRB, ESR1, PRP4K, AURKB, PTPN13, TRIP10, SLA2, PLCG2, EPB41L5, MAP4K3, CD28, TGIF1, HIF1A, TNS4, PRKCD, HGS, LIFR,
ELK3, IGF1R, FADD, SH2B2, SRSF1, STUB1, TNFRSF10A, KIR2DL1, PLCB1, ZBTB7A, CBLL1, E2F1, PRKCG, SDF4, HERC5, S100P, CBX5, MALT1, TRMT2A, MAPKAPK5, AGAP2, KIF1A, MARCHF7, PLCB3, MCM5,
EGFR, SFPQ, LZTR1, CD8A, CSNK2A1, STK39, ESRP2, HOXA10, SIGIRR, HOXB7, SIGLEC12, AKT2, KCNA5, CD5, CRK, PLEKHA5, MAPK12, UBASH3A, PXK, PTBP1, GTF2H1, PBK, MERTK, PAX6, RBPMS,
NTRK3, ACTN1, TOPORS, YBX1, HDAC3, PIK3R3, PLS3, ATR, ERBB2, THY1, TRIM8, IL6R, PLD1, ZBTB16, SORBS2, MKI67, SMAD2, RXRG, CD22, PHYHIP, SMARCAD1, DOK3, EPB41L2, FCRL3, BLNK,
MDC1, RIPK2, STAT1, BCL10, MYO1F, RBPMS2, SCYL3, USP33, ISL1, HNRNPDL, NEK6, RPS28, SKAP1, MYO1E, EPB41, POT1, PAX5, CD80, CSF2RB, RBBP6, RNF139, EHMT2, USF1, PABPC1, MTA2,
NR4A1, MPRIP, THRB, FLNC, MAPK10, TRIM41, RPS6KA1, CD2, EZH2, ZMIZ1, FRK, VAV2, GRK2, MSI2, PTPN2, ALYREF, NTRK2, MAPK6, CD6, ARNT, RBM4, AIRE, HNRNPA0, RET, LMO7,
SGK3, RPA4, SOS1, SPTAN1, HNRNPA2B1, IL4R, LRRK1, MBNL1, AHR, TRAF6, NR1I2, DTX3L, ENAH, TCF3, CYTH1, PRKCSH, HNRNPA1L2, SORBS3, HNRNPA3, RASGRP1, SHC1, S100B, SH3GL3, PTPRJ, SAFB2,
EP400, RBM27, RPA3, ROCK2, MYL6B, RMND5B, FNBP1L, GRAP2, RARA, CDC5L, IVNS1ABP, NR5A1, TAGLN2, MAST3, CHD4, PRMT2, CBL, FER, SMARCC2, TP63, MYD88, CPSF7, SMAD5, SOCS6, ARHGAP1,
SPTA1, FOXP1, ZNF638, JADE1, SBK1, HNRNPA1, ETS2, ICAM2, EIF5A, CCAR1, GAB2, CEACAM1, WTIP, SHANK1, CRKL, KAT6A, PCBP1, CSDE1, SRSF11, MAP3K4, ANKEF1, PAPPA2, RPS23, FGFR1, TERF2IP,
RBM23, AKT3, CENPB, TTC3, HDAC9, HOXC8, MAP3K3, ERG, ARHGEF7, NTRK1, MYC, GATA1, S100A9, AJUBA, RALY, FES, S100A7, BARD1, HCFC1, RBM15, ADNP, CSF2RA, IRAK2, HLTF, SLAMF6,
CD19, PDPK1, MAPK13, XRCC1, FLNA, NONO, ACVR1, EPHB1, FYB1, ROCK1, PTPRM, EWSR1, ANK3, AKAP13, NCOR1, SKP1, NF1, WWP1, FOXO3, EIF1AD, REL, PCBP2, NOMO2, PPFIA3, PHLPP2,
PTPRO, CAMK2G, RBM41, IBTK, PIK3CA, PALLD, KAT5, NR0B2, MSN, PRKG1, TP53BP2, TRIP6, SUV39H2, TAL1, IFNAR1, NFKB1, PRKCH, SPEN, TIE1, PIK3CD, FOXG1, NOMO1, U2AF2, PGR, EIF3A,
HNRNPL, PRKCA, TYK2, MYLK2, PIN1, PPP1R12A, MAP3K5, H1-5, FHL1, DUSP14, KCNA2, RBX1, GATA2, MARK3, TRIM59, DNM2, MCRS1, PTPN1, NMI, ARHGAP5, ZBTB1, LYN, SMAD9, LRRK2, RABEPK,
RBM48, IL2RB, BSPRY, CDK1, RNF7, YES1, VASP, CD48, LIMA1, SORBS1, SMAD4, VDR, IQGAP1, DARS1, DEF6, RFX1, ID4, TBL1XR1, SASH1, SNX18, ARAP1, TRPV1, PABPC4, EIF3K, TRIM33,
TP53, NCOA3, NR0B1, XIAP, IGSF8, MCM7, EPHA8, PINX1, MXD1, SRSF6, NOTCH1, KDM1A, RBM28, ABI1, TCOF1, APBB2, WASL, NEDD9, OSTF1, FYCO1, FNBP1, MTPN, HNRNPH1, DVL1, CD79A,
NEDD4, RPS11, IRS1, SF1, ARHGEF15, JAK2, ANKZF1, HDAC7, RDX, PSG2, RELB, S100A8, UHRF2, TCERG1, APBB1, PIK3R2, MTOR, RPS3, MAPK8, ARHGEF2, TES, MPZ, RAVER1, SRPK2, BAZ1B,
MRPS17, IRS4, DGKI, RNF31, NR2F1, MAPK14, USP39, CUL2, TRAF4, THOC1, SAFB, MIDEAS, FLT4, NOVA1, PIK3AP1, NR2F6, CDK8, CSNK1A1, SH2D1B, SRC, PRKDC, KDM5A, PKN2, COP1, GABPA,
TRADD, HIPK3, CD2AP, CPSF6, ZNF521, POU4F2, TGFBR1, MAPK9, IRF1, HNRNPM, SMARCC1, IL7R, TNFRSF1A, INVS, SLAMF1, ASAP1, DGKZ, EIF2AK2, TNFRSF10B, PTPN11, CISH, TYRO3, RPH3AL, BMX, ARHGAP35,
LPP, SH3GL2, RNF14, MPL, TRIM21, ANK1, RPS24, MCM2, RFWD3, PTPN3, NUCLEOLIN, YBX3, PHF14, KIT, RPS6KB1, PI4KA, BMI1, NFKBIB, ATF7IP, PBRM1, ARHGEF11, BAG3, SRSF2, PCGF2, ZHX1,
SMAD6, RXRA, PSTPIP2, SOCS7, HDAC4, PLXNB1, PARP1, NGFR, STK38, GRAP, PLCG1, TTBK2, HCLS1, CHD7, MCM4, ING2, PTPRZ1, PLD2, JAK3, ZNF423, GRB2, PDLIM1, WAS, MYCL, AHRR,
NCOA1, SQSTM1, MAP3K14, LASP1, TANC1, IL1R1
